EDDM3B (Homo sapiens): relations recorded in curated interaction databases

EDDM3B interacts with ADAM9 (BioGRID) [PMID 33961781]; AMIGO1 (IntAct/BioGRID) [PMID 32296183]; ARSK (BioGRID) [PMID 33961781]; ATF6 (BioGRID) [PMID 33961781]; ATF6B (BioGRID) [PMID 33961781]; BTN2A1 (BioGRID) [PMID 33961781]; CACNA2D1 (BioGRID) [PMID 33961781]; CACNA2D2 (BioGRID) [PMID 33961781]; CD74 (IntAct/BioGRID) [PMID 32296183]; CD79A (IntAct/BioGRID) [PMID 32296183]; CEMIP2 (BioGRID) [PMID 33961781]; CHST10 (BioGRID) [PMID 33961781]; CHST12 (BioGRID) [PMID 33961781]; CLDN7 (IntAct/BioGRID) [PMID 32296183]; CNTNAP1 (BioGRID) [PMID 33961781]; CNTNAP3 (BioGRID) [PMID 33961781]; COX8A (IntAct/BioGRID) [PMID 32296183]; FFAR2 (IntAct/BioGRID) [PMID 32296183]; FNDC9 (IntAct/BioGRID) [PMID 32296183]; FZR1 (BioGRID) [PMID 33306668]; GDF11 (BioGRID) [PMID 33961781]; GPR152 (IntAct/BioGRID) [PMID 32296183]; GPX8 (IntAct/BioGRID) [PMID 32296183]; ICAM3 (IntAct/BioGRID) [PMID 32296183]; ITGA2 (BioGRID) [PMID 33961781].
EDDM3B interacts with ITGA4 (BioGRID) [PMID 33961781]; ITGA6 (BioGRID) [PMID 33961781]; ITGA7 (BioGRID) [PMID 33961781]; JPH1 (IntAct/BioGRID) [PMID 32296183]; KCNJ6 (IntAct/BioGRID) [PMID 32296183]; KIR2DS2 (BioGRID) [PMID 32296183]; KIR3DL3 (IntAct/BioGRID) [PMID 32296183]; LAMA5 (BioGRID) [PMID 33961781]; LMNA (BioGRID) [PMID 24623722]; LRRC25 (IntAct/BioGRID) [PMID 32296183]; LRRC59 (IntAct/BioGRID) [PMID 32296183]; MICA (BioGRID) [PMID 33961781]; MUC1 (IntAct/BioGRID) [PMID 32296183]; NBR1 (BioGRID) [PMID 33961781]; NXPE3 (BioGRID) [PMID 33961781]; PLXNA2 (BioGRID) [PMID 33961781]; PLXNA3 (BioGRID) [PMID 33961781]; PLXNB2 (BioGRID) [PMID 33961781]; POGLUT1 (BioGRID) [PMID 33961781]; PRKCI (BioGRID) [PMID 33961781]; PVR (IntAct/BioGRID) [PMID 32296183]; RNF130 (BioGRID) [PMID 33961781]; SEMA3C (BioGRID) [PMID 33961781]; SEMA6A (BioGRID) [PMID 33961781]; SPPL2B (BioGRID) [PMID 33961781].
EDDM3B interacts with SQSTM1 (BioGRID) [PMID 33961781]; ST3GAL4 (BioGRID) [PMID 33961781]; ST6GALNAC3 (BioGRID) [PMID 33961781]; SULF2 (BioGRID) [PMID 33961781]; SUSD3 (IntAct/BioGRID) [PMID 32296183]; SYNE4 (IntAct/BioGRID) [PMID 25416956]; TENM3 (BioGRID) [PMID 33961781]; TEX101 (IntAct/BioGRID) [PMID 30097533]; TMEM106C (IntAct/BioGRID) [PMID 32296183]; TMPRSS2 (IntAct/BioGRID) [PMID 32296183].